GO term: response to amphetamine
Species: Homo sapiens
Database: Gene Ontology annotations
Description: Any process that results in a change in state or activity of a cell or an organism (in terms of movement, secretion, enzyme production, gene expression, etc.) as a result of an amphetamine stimulus. Amphetamines consist of a group of compounds related to alpha-methylphenethylamine.
Identifier: GO:0001975
Parent terms: is a response to amine
Aspect: biological process
Evidence codes: IEA electronic annotation; ISS sequence or structural similarity

Genes annotated directly (2):
- DRD2 (dopamine receptor D2): involved in, ISS; IEA
- DRD4 (dopamine receptor D4): involved in, ISS

Genes annotated directly: involved in, IEA (17):
- RGS2 (regulator of G protein signaling 2)
- TNF (tumor necrosis factor)
- EDNRA (endothelin receptor type A)
- ITGAM (integrin subunit alpha M)
- RGS17 (regulator of G protein signaling 17)
- RGS9 (regulator of G protein signaling 9)
- RGS4 (regulator of G protein signaling 4)
- SOD1 (superoxide dismutase 1)
- OXT (oxytocin/neurophysin I prepropeptide)
- RANBP2 (RAN binding protein 2)
- CNR2 (cannabinoid receptor 2)
- PPP1R9B (protein phosphatase 1 regulatory subunit 9B)
- FOSB (FosB proto-oncogene, AP-1 transcription factor subunit)
- CALM3 (calmodulin 3)
- GRM5 (glutamate metabotropic receptor 5)
- EDN1 (endothelin 1)
- SLC1A1 (solute carrier family 1 member 1)
